Organism: Caenorhabditis elegans
Source: WormEnrichr library GO Biological Process 2018
Set type: genes annotated to a Gene Ontology biological process

Genes (22):
- npp-3 (Nuclear Pore complex Protein)
- ran-4 (putative nuclear transport factor 2)
- xpo-2 (Exportin-2;Exportin-2 C-terminal domain-containing protein)
- npp-5 (Nuclear pore complex protein 5)
- ran-1 (GTP-binding nuclear protein ran-1)
- ima-3 (Importin subunit alpha-3)
- nxt-1 (NTF2-related export protein)
- npp-15 (Nuclear pore complex protein 15)
- npp-20 (Protein SEC13 homolog)
- npp-7 (RanBP2-type domain-containing protein)
- npp-4 (Nucleoporin p58/p45)
- npp-2 (Nuclear pore complex protein Nup85)
- ima-1 (Importin subunit alpha-1)
- npp-11 (Nsp1_C domain-containing protein)
- npp-14 (Nuclear pore complex protein 14)
- C37C3.12 (Pituitary tumor-transforming gene 1 protein-interacting protein)
- ima-2 (Importin subunit alpha-2)
- npp-8 (Nucleoporin Nup133/Nup155-like C-terminal domain-containing protein;Nucleoporin Nup133/Nup155-like N-terminal domain-containing protein;Nucleoporin_N domain-containing protein)
- T16G12.6 (Exportin-T)
- tsr-1 (Xpo1 domain-containing protein)
- npp-10 (Nuclear pore complex protein Nup98)
- npp-13 (Nuclear pore protein)

Set: protein import (GO:0017038)
